Meckel syndrome, type 10
Homo sapiens, GenCC gene-disease validity submissions

Identifier: MONDO:0013609

Genes (1):
- B9D2 (B9 domain containing 2): strong (autosomal recessive, Labcorp Genetics (formerly Invitae)) PMID:21763481
